Organism: Saccharomyces cerevisiae S288C
Source: Gene Ontology annotations
Aspect: biological process
Evidence codes: IBA biological aspect of ancestor; IMP mutant phenotype

Genes annotated directly (1):
- MSK1 (lysine--tRNA ligase MSK1): involved in, IMP PMID:2016746; IBA

GO term: mitochondrial lysyl-tRNA aminoacylation
The process of coupling lysine to lysyl-tRNA in a mitochondrion, catalyzed by lysyl-tRNA synthetase. In tRNA aminoacylation, the amino acid is first activated by linkage to AMP and then transferred to either the 2'- or the 3'-hydroxyl group of the 3'-adenosine residue of the tRNA.
Identifier: GO:0070154
Parent terms: is a lysyl-tRNA aminoacylation; is a tRNA aminoacylation for mitochondrial protein translation
